GO term: type I hypersensitivity
Species: Sus scrofa
Database: Gene Ontology annotations
Description: An inflammatory response driven by antigen recognition by antibodies bound to Fc receptors on mast cells or basophils, occurring within minutes after exposure of a sensitized individual to the antigen, and leading to the release of a variety of inflammatory mediators such as histamines.
Identifier: GO:0016068
Synonyms: immediate hypersensitivity response
Parent terms: is a hypersensitivity; is a immunoglobulin mediated immune response
Aspect: biological process
Evidence codes: IEA electronic annotation

Genes annotated directly (1):
- FCER1A (Fc epsilon receptor Ia): involved in, IEA
